bxpc3
Homo sapiens, Harmonizome dataset GeneRIF Biological Term Annotations

Human pancreatic adenocarcinoma cell line, established from a 61 year old human female. (Experimental Factor Ontology, EFO_0002709)

Set type: biological term
Association: gene-biological term associations from literature-supported statements describing functions of genes
Measurement: association by literature curation

Genes (11):
DSG2, HIF1A, IFNG, IL18, IL2, KLK7, LDOC1, MIR208A, RPL39, TERT, TRPM7
